Disease: Warburg micro syndrome
Species: Rattus norvegicus
Database: Alliance of Genome Resources disease annotations
Description: A syndrome characterized by severe intellectual disability, microcephaly, congenital cataract, microcornea, microphthalmia, agenesis or hypoplasia of the corpus callosum and hypogenitalism.
Identifier: DOID:0060237
Synonyms: micro syndrome; polyneuropathy, ocular abnormalities and neuronal vacuolation; WARBM; Warburg Sjo Fledelius syndrome
Parent terms: is a autosomal recessive disease; is a intellectual disability; is a microcephaly; is a hypogonadism; is a syndrome; is a optic atrophy; is a cataract; is a Multiple Abnormalities
Child terms with annotated genes: Warburg micro syndrome 1 (1); Warburg micro syndrome 2 (1); Warburg micro syndrome 3 (1); Warburg micro syndrome 4 (1)
Evidence codes: IEA electronic annotation

Associated genes (2):
- Rab3gap1 (RAB3 GTPase activating protein catalytic subunit 1): implicated via orthology, IEA based on Rab3GAP1 (Dme)
- Rab3gap2 (RAB3 GTPase activating non-catalytic protein subunit 2): implicated via orthology, IEA based on Rab3-GAP (Dme)

Further genes annotated to more specific terms (2):
Tbc1d20, Rab18
